PYHIN1
Homo sapiens, Enrichr library BioPlex 2017

Set type: proteins that physically interact with the named protein or belong to its complex
Resource: http://bioplex.hms.harvard.edu/

Genes (16):
- VSIG8 (V-set and immunoglobulin domain containing 8)
- NEU2 (neuraminidase 2)
- LGALS3 (galectin 3)
- DUSP14 (dual specificity phosphatase 14)
- DSG4 (desmoglein 4)
- S100A3 (S100 calcium binding protein A3)
- LYG2 (lysozyme g2)
- DCAF1 (DDB1 and CUL4 associated factor 1)
- CRYBG1 (crystallin beta-gamma domain containing 1)
- PLCD1 (phospholipase C delta 1)
- CALML3 (calmodulin like 3)
- HEPHL1 (hephaestin like 1)
- CALHM4 (calcium homeostasis modulator family member 4)
- PADI3 (peptidyl arginine deiminase 3)
- TRIM26 (tripartite motif containing 26)
- LRRC15 (leucine rich repeat containing 15)
